Gene set: asymmetric cell division defective early emb WBPhenotype:0000748
Species: Caenorhabditis elegans
Database: WormEnrichr library RNAi Phenotypes WormBase 2018
Set type: genes associated with a phenotype

Genes (28):
act-1, act-2, act-3, act-5, cdc-25.1, cdc-37, cyp-31A2, cyp-31A3, cyp-31A5, emb-8, fasn-1, fzy-1, gpr-1, gpr-2, K06A5.2, lin-5, mat-3, nmy-2, par-1, par-2, par-3, par-5, par-6, pkc-3, pod-2,
sep-1, slc-17.2, zyg-8
